Organism: Homo sapiens
Source: Rat Genome Database disease ontology annotations
Evidence codes: EXP inferred from experiment; IAGP association of genotype and phenotype

Genes annotated directly (3):
- HCCS-DT (HCCS divergent transcript): IAGP from ClinVar PMID:25741868
- SMARCA4 (SWI/SNF related BAF chromatin remodeling complex subunit ATPase 4): EXP from CTD; IAGP from ClinVar; IAGP from OMIM; 26 more
- SMARCB1 (SWI/SNF related BAF chromatin remodeling complex subunit B1): IAGP from ClinVar

Disease: rhabdoid tumor predisposition syndrome 2
A rhabdoid tumor predisposition syndrome that has material basis in heterozygous germline mutation in the SMARCA4 gene on chromosome 19p13.
Identifier: DOID:0060997
Synonyms: RTPS2
Parent terms: is a rhabdoid tumor predisposition syndrome
